microRNA set: Machado-Joseph Disease
Species: Homo sapiens
Database: miEAA, HMDD precursor

microRNAs (7):
- hsa-mir-181a-2
- hsa-mir-181c
- hsa-mir-25
- hsa-mir-29a
- hsa-mir-32
- hsa-mir-34b
- hsa-mir-494
